# REG3A

Organism: Homo sapiens
Source: miEAA, miRTarBase mature

microRNAs (11):
hsa-miR-6507-5p hsa-miR-203a-3p hsa-miR-4706 hsa-miR-6889-5p hsa-miR-4781-5p hsa-miR-6777-5p hsa-miR-766-5p hsa-miR-6825-5p hsa-miR-4749-5p hsa-miR-7106-5p hsa-miR-2277-3p
